Organism: Homo sapiens
Source: ChEA3 tissue library, lymphatic
Content: genes co-expressed with the factor in samples of this tissue

Co-expressed genes (300):
CRISPLD1, LTA, PLIN2, HAVCR2, CSF2RB, GZMA, GYG1, PGD, IVNS1ABP, ERI1, GZMB, IFNG, FBXO6, PTGER3, CYTIP, MAP3K8, RHEBL1, TGM5, ALOX5AP, GLRXP3, SLAMF7, MRPS6, CYP26A1, MAD2L2, MB21D2,
TNF, ID2, ISOC1, RGS6, TANK, SLAMF1, RNF157, RP11-298A10.2, HMSD, BAK1, ACAA2, NCAM1, GDE1, ADGRG3, CCNA1, VCF1, DPP4, AK2, RP11-154D3.1, TPI1, PSAT1P1, NOD2, SERPINB8, POC1B, OSM,
CCR1, FCER1G, LHX1, EBP, CCND2, RAB33A, LIMK2, IL33R, IL2RB, ACTBP14, CCL1, CISH, SLC25A44, B4GALNT1, GBP2, ASNSP1, PGK1, ENO1, GAPDHP74, KIAA1217, PAK1, LINGO4, PSME2P2, KLRC1, GOLGA8IP,
HSPA2, CA13, IL26, CD274, GPAT3, CLDND1, ATP8B4, RP11-815N9.2, PGAM1, CKLF, CD58, GPI, FASLG, YARS1, ARID3B, GPR84, SPCS2P4, MTHFD2, RAB8A, PSMA1, SLC35D1, PSME2, ANTXR2, IRF5, ALDOA,
COXFA4L3, CREM, ACOT4, ALDOC, LINC02694, IKZF4, PIM1, CCDC74B, RP11-149F8.3, PSMD11, NRM, STAMBPL1, LACC1, RP11-64K7.1, RRM2, TNFRSF18, EDC3, GBP5, PDE6D, PRELID1P1, LDHA, PSTPIP2, OXNAD1, CASP3, CASR,
ALAS1, RP11-12M9.4, AC254944.1, OSTF1P1, SMPD4, NCR3, NUDT5, KIR2DL4, USB1, CDCP1, RAP1B, PIGS, IL32, TPI1P4, IRAK2, GAPDHP21, GHSR, SMIM9, NDFIP2, GNLY, PORCN, PSMA3, FES, DDIT4L, UCP2,
CTC-554D6.1, GOLGA8Q, IL18R1, MARS1, NKG7, P4HA1, ELOVL6, ARPC2, ATP2B4, GAB3, CSTF2, TIFA, STIM1, RP11-307P22.1, CENPCP1, TOR1A, CCR5, SMCO4, PGDP1, TAP1, PSMA5, HOXB5, CCL3, WARS1, SLFN13,
SLC35F6, SQOR, CIMIP2B, CTD-2616J11.11, PSMA6, ITGAM, ETV3L, KIR3DL3, PSMB2, BLVRA, ACTG1P11, ACTG1P2, ETV7, GOLGA8N, TNFSF10, STAT4, APOL4, GAPDH, HOXB6, CHCHD2, MMP13, HSPE1-MOB4, IGHEP2, SH3BGRL3, EGLN3,
PKMP5, ACTBP7, SRGN, RP11-234B24.6, RAC2, CETN4P, PSMD14, SHMT2, LDHAP7, ENO1P1, ACAT2, AK4P1, VDAC3, RP11-90O23.1, RALB, CALCOCO2, MYCBP, IDI1, ICAM1, FYCO1, KIF4CP, CEP15, RNF4, RP1-102E24.9, TXNDC12,
GU182353.1, CCDC74A, PRF1, MRPS36P1, CXCR6, RP11-546B8.1, CKLF-CMTM1, TOMM20P2, CD86, ARHGEF3, RNASEK, TRAFD1, GOT2P2, ELOF1, ENPP6, ACTBP9, RP1-145M24.1, MKNK1, MAD2L1BP, SYT11, SRSF10P1, CSF2, RP11-170L3.4, SARS1, JAGN1,
PPIAP21, DHFRP1, WDR54, GZMOP, ENTPD1, NELFE, MYO1G, PSPHP1, GAPDHP75, EMC7, AC010970.2, RP4-742C19.12, SUSD6, NARF, ZNF726, GAPDHP14, KIF5A, LPXN, RP11-196I18.3, ACTBP1, PTTG1, APOBEC3G, DCTN3, SFXN1, PSMC2,
IL15RA, NCR1, GLRX, SELPLG, SDF2, SLC25A39P1, SURF4, TMEM106C, NEK2P4, MINDY1, BBS12, RP11-615J4.4, HROB, GHITM, CLIC1, GAPDHP64, TM6SF1, RP11-248J23.7, SNRPEP2, GAPDHP27, MUCL1, REEP5, SLC25A5P1, EIF4A1P4, RP11-109L13.1

Transcription factor: BHLHE40 (basic helix-loop-helix family member e40)
